# DNA replication initiation (GO:0006270)

Organism: Drosophila melanogaster
Source: FlyEnrichr library GO Biological Process 2018
Set type: genes annotated to a Gene Ontology biological process

Genes (12):
Cdc45, Orc6, PolA2, Mcm10, Orc2, Orc3, Cdc7, rec, Orc5, Orc1, Orc4, CG5790
